histone methyltransferase activity (H3-K79 specific) (GO:0031151)
Caenorhabditis elegans, WormEnrichr library GO Molecular Function GeneRIF

Set type: genes linked to the term through PubMed papers that mention both

Genes (13):
ash-2 dpy-21 dpy-30 hpl-1 mes-2 mes-4 met-1 morc-1 prmt-5 prmt-7 prmt-9 set-1 set-2
